# Adf1 (Adh transcription factor 1)

Organism: Drosophila melanogaster
Source: TFLink, small- and large-scale evidence

Targets (635):
Pdp1, CG15067-RA, zfh2, su(r), Adgf-A, rdx, CG42784, CG14406, Obp51a, CG7330, CG30375-RA, dpr17, CG7634, jim, CG17752, CG17195, Mrtf-RC, l(2)SH0834, Akap200, Drgx, ct, CG13101, DUBAI, Prps, rdgA,
GstT4, eff, CG5160, Eglp4, CG18744, shep, Idgf5, CG42326-RD, CG32782-RC, aop, upd2, CG16956, mfas, CG11362, Oatp74D, CG13954, CG14984, CG43054-RA, SPoCk, Psc, Antp, Mes2, CG3036, CG18766, CG32717-RA,
ush, CG3984, bbx, toy, PGAP1, CG33181-RD, E(z), Acp33A, zld, CG42492-RC, CG4914, CG12607, miple1, Ldsdh1, CG32487, CG8500, CG32512, CG16758-RE, BomBc2, LpR1, CG12607-RC, IP3K2, CG43736, CG14191-RA, CG33080,
His1:CG33864, Elp1, CG8034, p130CAS, CG16956-RA, Or65b, CG11353, CG31206, l(2)k01209, Lmpt, e, CG44325, Tie, CG13800-RA, Adhr, Gem2, CG3426, Cpr50Cb, Ir75b, par-1, hoe1, CG5958, lola, CG3037, sm,
CG9519, CG32626-RD, bond, rudhira, mTerf3, CG2004, nrm-RA, Smr, GstE3, chic, aux, aru, Dys, Gyc76C, dar1, Eaat1, Tlk, CHES-1-like-RB, pre-mod(mdg4)-AE, CG10634, MtnA, BomS3, CG30460-RA, Eip63E, CG4829,
CG6503, E2f1, abd-A, fray, Ca-alpha1T, CG42747, CHES-1-like-RA, Gr28b, CG16853, CG11955, hid, CG7102, CG13170, mfas-RJ, Pde1c, Ggamma30A, CG13856, AMPdeam, CG8476, CG6231, sbb, CG43980, CG6184, zyd, CG11352-RD,
CG34325, Ugt303B3, PK2-R2, CG8468, CG42782, spri, CG10348, CG43982, CG8568, drm, noc, Ir-RC, Optix, CG12769-RB, tsh, stai-RB, CG8630, Pgant1, beat-Va, Swim, Rcd-1r, Achl, Sp1, BP1011, cpo,
Eip75B, Fim, Ir47a, Dic61B, CG17319-RA, CG2930, CG7691, numb, px, CG8508, Def, Eip74EF, UGP-RE, CG33658, CG43694, Reg-2, btd, Ptp4E, CG13564, CG34398-RA, Zasp52, Hr51, Eip78C, CG30398-RA, CG6333,
CG13897-RA, CG14137, Vha36-2, tnc-RA, CG3777, yellow-e3, CG33667, CG17197, beat-IV, Cpr56F, siz, CG1578, CG4496, CG32458-RA, nub, dm1, CG42322-RF, Rtnl1, CG42775-RA, CG33256-RA, CG42781, Gs2, tant, CG32203-RB, jigr1,
CG43149, Tsp, CG13937, dac, CG13113-RA, cher, Adh, CG4017, CG43402, tfc, mamo-RC, Sgs5, CG17270, Lim1, CG14191, mRpS26, CG34267, hng3, Pop5, DIP-theta, ttk, CG1695, Dyb, CG32306-RD, Exn,
l(2)gl, CG18088, a5, CG13169-RA, Mst36Fb-RA, t, CG14960, CG13868, heca, Cpr78Cc, CG42845-RA, CG7720, nrm-RB, Vsx1, Mrtf, Obp56i, vir-1, RhoGAP18B, Top1, CG6893, CG4021, SPoCk-RC, bol, CG4297, igl,
CG9040, halo-RB, Cyp6v1, scaf, Cpr, CG11927, PKD, CG10339, Ac78C-RA, RpS28-like, qvr, CG10126, Pdss2, CG14755-RA, Bsg, kst, Pak, mam, emp, Sarm, UGP, gce-RA, bap, CG30398, CG43350,
CG18132, pnr, Gad1, ACXE, Snap29, CG30460-RB, Gorab, anne, vg, aru-RA, CG31102, dC1GalT6, aos, CG43850, CG6431, shn-RC, Fmr1, Con, CG4629, Naxe, CG11049-RE, px-RC, CG7326, Dyb-RC, Fas3,
shakB, RhoGAP18B-RD, yin, Hug, CG42807, sdt, CG4822, CG4374, halo, larp, haf, CG6592, ap, cv, Grx1t, side-VII, CG33640, Cad99C, CG2865, dpp, Pgant9, vri, cpb, sala, Tdc1,
CG15147, dnc, CG13004-RA, Ptpmeg2, ham, CG8475, BomS1, Mur89F, cnc, mab-21, pigs, CG10019, 5-HT1A, Msr-110-RC, Pde11, tlk-RC, p130CAS-RA, Drip, CG17124, aurB, CG43394, Kr-h1, pre-mod(mdg4)-W, CG16824, Rbp6,
CG33783, CG32982, pre-mod(mdg4)-AD, Fam92, CAP, wake, CG15249, Cyp4aa1, Ilp5, kirre, BomS2, CG34417, kirre-RA, CG34291, Rab40, CG15365, gce, Fa2h, sif, Sin3A, CG5756, lectin-21Ca, CG1572, CG13954-RB, Acp76A,
Hr3, dpr17-RA, Fibp, S-Lap7, Pka-R1, Esp, GABA-B-R3, Cbp20, Cyp28d2, CG42326, pnt, CG17198, CG15480, Alh, CG3829, AdipoR, Vsx2, CG14351-RA, CG7557, CG14989, tou, pdm3, CG32772, CG31183, Ccp84Aa,
Deaf1, shn, ey, spag4, CG34346-RD, Eip63F-1, Fim-RC, CG46308, Orai, CG16775, dati, Mnt, Ir93a, Asator, CG14275, CG31729, Adgf-A2, msi-RB, Ac78C, CG13810, CG31689, CG34134-RA, disco, Prp16, nemy,
CG12769, CG13024, Irk1, CG13113, SNF4Agamma, Sox15, sesB, pros, CG11076, CG3124, CG12307, CG42322, mfas-RK, Fatp2, ImpE2, Jhbp14, fru, l(1)G0469, CG46385, mbl, Vajk4, CG3348, mfas-RO, CG6933, CG34138,
Cpr76Bc, Ca-beta, CG31516, DIP2, CG9743, Msr-110, e(r), dpr20, ix, witty, Svil, l(3)07882, Imp, ZnT63C, CG34359-RC, Su(P), repo, CG6749, CG32017, CG13784, Spn75F, lawc, Pnn, CrebA, CG16813,
CG34225, CG2077, yip3, CG46306, cbt, CG32147, Sema1a, psq, CG12950-RA, tnc, CG13169, Hnf4, CG43315, CG10863, Ae2, eRF3, CG14406-RA, CG5839, CG6912, 2mit, vfl-RB, CG41452-RA, CG10543-RC, shot, CG12917,
CG10543, mav, CG33232-RA, sdk, apt, Blimp-1, MYPT-75D, CG4363, CG7227, CG18368, CG42841, Prosalpha6T, l(3)mbn, Ag5r2, CG4733, CG13170-RA, ZnT33D, Nna1, mxt, Ptp4E-RC, pre-mod(mdg4)-X, Gr47b, CG30460, pre-mod(mdg4)-V, fog,
sano, skd, sgg, CG9701, CG9173, CG16758, CG33691-RB, Cby, lectin-30A, rogdi, peb, CG13631, pre-mod(mdg4)-U, C15, Argk1, chr2L:11486634..11486740, mamo, CG2256, bi, CG3097, CG34223, Pdk1, msi, Rtnl1-RD, CG14731,
Hex-A, sdt-RB, bab2, CG13810-RA, CG9265, sv, CG12017, CG34227, ATP8B, CG5953, CG34398, CG2841, apt-RB, fd102C, Alhambra, Tsp29Fa, CG13004, Fim-RD, H15, dmGlut, Pdfr, gl, BcDNA.GH06717, Tet, nuf,
brk, CG11071-RA, osy, ftz-f1, CG13833, Lip2, mfas-RG, stai, CLIP-190, CG10164, Moe, ced-6, raw, OtopLa, CG33181, Cyp4s3, Ald1, pre-mod(mdg4)-Y, CHES-1-like, Mst36Fb, haf-RA, VepD, Cyp301a1, Ddc, CG15024,
pHCl-1, Nplp1, Alh-RI, CG6006, ptc, ATPsynepsilonL, chas, ATPsynbeta, CG11473-RA, nuf-RB
